microRNA set: AADN04015410.1
Species: Gallus gallus
Database: miEAA, miRBase Chromosomes mature

microRNAs (1):
- gga-miR-12291-3p
